Organism: Homo sapiens
Source: miEAA, miRTarBase mature

microRNAs (64):
hsa-miR-574-5p hsa-miR-5588-3p hsa-miR-6780b-3p hsa-miR-650 hsa-miR-215-5p hsa-miR-4649-3p hsa-miR-665 hsa-miR-5011-5p hsa-miR-101-3p hsa-miR-485-5p hsa-miR-578 hsa-miR-1827 hsa-miR-128-3p hsa-miR-188-5p hsa-miR-24-3p hsa-miR-5690 hsa-miR-10a-5p hsa-miR-518c-5p hsa-miR-516b-5p hsa-miR-6808-5p hsa-miR-2114-5p hsa-miR-4780 hsa-miR-223-5p hsa-miR-5580-3p hsa-miR-940
hsa-miR-4714-5p hsa-miR-620 hsa-miR-1277-3p hsa-miR-526b-5p hsa-miR-190a-3p hsa-miR-3664-5p hsa-miR-4789-3p hsa-miR-410-3p hsa-miR-6893-5p hsa-miR-7977 hsa-miR-466 hsa-miR-362-3p hsa-miR-192-5p hsa-miR-8485 hsa-miR-4666a-5p hsa-miR-603 hsa-miR-4643 hsa-miR-329-3p hsa-miR-3924 hsa-miR-4443 hsa-miR-3612 hsa-miR-623 hsa-miR-892a hsa-miR-3941 hsa-miR-4789-5p
hsa-miR-3929 hsa-miR-4722-5p hsa-miR-4478 hsa-miR-4540 hsa-miR-4768-3p hsa-miR-6884-5p hsa-miR-6867-5p hsa-miR-591 hsa-miR-7160-5p hsa-miR-6866-3p hsa-miR-1277-5p hsa-miR-511-3p hsa-miR-514a-5p hsa-miR-183-5p

microRNA set: KLHL23
